Organism: Canis lupus familiaris
Source: Gene Ontology annotations
Aspect: biological process
Evidence codes: IEA electronic annotation

Genes annotated directly (1):
- CAPRIN1 (cell cycle associated protein 1): involved in, IEA

GO term: positive regulation of cytoplasmic stress granule assembly
Any process that starts or increases the rate, frequency or extent of cytoplasmic stress granule assembly, the aggregation, arrangement and bonding together of proteins and RNA molecules to form a cytoplasmic stress granule.
Identifier: GO:0062029
Parent terms: is a regulation of cytoplasmic stress granule assembly; is a positive regulation of organelle assembly
Regulates: positively regulates cytoplasmic stress granule assembly
